lithium:proton antiporter activity
Bos taurus, Gene Ontology annotations

Enables the transfer of a solute or solutes from one side of a membrane to the other according to the reaction: Li+(in) + H+(out) = Li+(out) + H+(in).

Identifier: GO:0010348
Synonyms: lithium:hydrogen antiporter activity
Parent terms: is a metal cation:proton antiporter activity
Aspect: molecular function
Evidence codes: IEA electronic annotation

Genes annotated directly (1):
- SLC9B2 (solute carrier family 9 member B2): enables, IEA
